Organism: Homo sapiens
Source: Enrichr library GeDiPNet 2023
Set type: genes associated with a disease
Resource: http://gedipnet.bicnirrh.res.in/

Genes (35):
- MT-TS1 (mitochondrially encoded tRNA serine 1 (UCN))
- MT-ND5 (mitochondrially encoded NADH dehydrogenase 5)
- MT-ND6 (mitochondrially encoded NADH dehydrogenase 6)
- MT-TS2 (mitochondrially encoded tRNA serine 2 (AGU/C))
- CLRN1 (clarin 1)
- MT-CO2 (mitochondrially encoded cytochrome c oxidase II)
- MT-TF (mitochondrially encoded tRNA phenylalanine)
- MT-TC (mitochondrially encoded tRNA cysteine)
- HARS1 (histidyl-tRNA synthetase 1)
- PCDH15 (protocadherin related 15)
- MT-TQ (mitochondrially encoded tRNA glutamine)
- CIB2 (calcium and integrin binding family member 2)
- PDZD7 (PDZ domain containing 7)
- WHRN (whirlin)
- MT-CYB (mitochondrially encoded cytochrome b)
- ADGRV1 (adhesion G protein-coupled receptor V1)
- MT-TL1 (mitochondrially encoded tRNA leucine 1 (UUA/G))
- MT-CO3 (mitochondrially encoded cytochrome c oxidase III)
- ARSG (arylsulfatase G)
- SETD5 (SET domain containing 5)
- MT-CO1 (mitochondrially encoded cytochrome c oxidase I)
- MT-TV (mitochondrially encoded tRNA valine)
- MT-TH (mitochondrially encoded tRNA histidine)
- MT-TK (mitochondrially encoded tRNA lysine)
- CEP78 (centrosomal protein 78)
- USH2A (usherin)
- MT-ND1 (mitochondrially encoded NADH dehydrogenase 1)
- USH1C (USH1 protein network component harmonin)
- MYO7A (myosin VIIA)
- MT-ND4 (mitochondrially encoded NADH dehydrogenase 4)
- USH1G (USH1 protein network component sans)
- MT-TW (mitochondrially encoded tRNA tryptophan)
- TUBB2B (tubulin beta 2B class IIb)
- CDH23 (cadherin related 23)
- GNAQ (G protein subunit alpha q)

Gene set: Hemianopsia
